phosphatidylglycerol phospholipase C activity
Candida albicans SC5314, Gene Ontology annotations

Catalysis of the reaction: a 1,2-diacyl-sn-glycero-3-phospho-(1'-sn-glycerol) + H2O = sn-glycerol 3-phosphate + a 1,2-diacyl-sn-glycerol + H+.

Identifier: GO:0034479
Synonyms: phosphatidylglycerol phospholipase C-type activity
Parent terms: is a C-type glycerophospholipase activity
Aspect: molecular function
Evidence codes: IBA biological aspect of ancestor

Genes annotated directly (1):
- CAALFM_C602420WA (phosphatidylglycerol phospholipase): enables, IBA
